Gaucher Disease
Homo sapiens, DisGeNET, curated associations

UMLS: C0017205
Class: Disease or Syndrome

Associated genes (4):
- GBA1 (glucosylceramidase beta 1): score 0.90; CTD, GENOMICS_ENGLAND; 10 papers
- CHIT1 (chitinase 1): score 0.40; CTD; 1 papers
- SNCA (synuclein alpha): score 0.40; CTD; 1 papers
- ACE (angiotensin I converting enzyme): score 0.32; CTD; 1 papers
